Keratinocyte Stem Cell Skin CL:0002337
Mus musculus, Enrichr library Tabula Muris

Set type: marker genes of a cell type
Resource: https://tabula-muris.ds.czbiohub.org/

Genes (90):
Actn1, Adamtsl4, Adcy1, Alcam, App, Aqp3, Barx2, Calml3, Cd200, Cd34, Cebpd, Chat, Cited2, Col18a1, Col6a1, Col6a2, Col8a2, Crip1, Cspg4, Cxcl14, Dapk2, Dkk3, Ecm1, Ednra, Nbl1,
Esyt3, Fam167a, Fgf18, Fgfr1, Filip1l, Flnb, Foxc1, Foxp1, Fst, Fzd1, Fzd2, Fzd3, Fzd7, Gas1, Gfra1, Grem1, Gstm5, Hmcn1, Id2, Il31ra, Ism1, Kcnk2, Klhl29, Krt24, Krt6a,
Lgr4, Lgr5, Lhx2, Tbx1, Ltbp3, Mfge8, Mitf, Mn1, Pfn2, Nfatc1, Nfib, Nfil3, Nt5e, Nudt4, Id3, Pdlim3, Pdzrn3, Pdzrn4, Pi15, Postn, Ptn, Ptprk, Ramp1, S100a4, S100a6,
Sardh, Sbsn, Scx, Sema3e, Sfrp1, Sh3kbp1, Shisa2, Sostdc1, Sox9, Tgm5, Thsd1, Timp2, Usp54, Vdr, Vwa2
